microRNA set: GO0030522 intracellular receptor mediated signaling pathway
Species: Rattus norvegicus
Database: miEAA, miRWalk GO mature

microRNAs (1):
- rno-miR-27a-3p
